Phenotype: Brachytelomesophalangy
Species: Homo sapiens
Database: Human Phenotype Ontology gene annotations
Description: Disproportionately short middle and distal phalanges compared to the hand/foot.
Identifier: HP:0005872
Synonyms: Progressive brachydactyly of middle and distal phalanges; Short middle and distal phalanges of digits ii through v
Parent terms: is a Brachydactyly

Genes with this phenotype in their diseases (1):
- TRPV4 (transient receptor potential cation channel subfamily V member 4): Digital Arthropathy-Brachydactyly, Familial (OMIM:606835, 7/7)
